Organism: Homo sapiens
Source: TransmiR v3, ChIP-seq

Level 1: binding at a predicted promoter (7):
hsa-mir-10396a, hsa-mir-339, hsa-mir-3648-2, hsa-mir-4804, hsa-mir-548aw, hsa-mir-663a, hsa-mir-9898

Level 2: binding at a promoter supported by high-throughput data (8):
- hsa-mir-3158-1
- hsa-mir-3173
- hsa-mir-3654
- hsa-mir-4326
- hsa-mir-4485
- hsa-mir-600
- hsa-mir-6733
- hsa-mir-6759

Transcription factor: U2AF2 (U2 small nuclear RNA auxiliary factor 2)
